Organism: Mus musculus
Source: MSigDB 2026.2.Mm, GO cellular component

Members (1592):
2410137M14Rik, 4930568D16Rik, 4933434E20Rik, 5730455P16Rik, 6330403K07Rik, 9930111J21Rik1, A3galt2, Aadac, Abca17, Abcb6, Abcb9, Abcc12, Abcd1, Abcd4, Abcg1, Abhd12, Abhd12b, Abo, Acer1, Acer3, Acp3, Acsl1, Acsl3, Acsl4, Acsl5,
Acsl6, Adam10, Adig, Afg2b, Aftph, Agmo, Agpat1, Agpat2, Agpat3, Agpat4, Agpat5, Agtrap, Akap6, Akap9, Aldh3a2, Aldob, Alg1, Alg10, Alg11, Alg12, Alg13, Alg14, Alg2, Alg3, Alg5,
Alg6, Alg8, Alg9, Alox5ap, Amfr, Ankle2, Ankrd13c, Anks4b, Ano5, Antxr2, Anxa7, Ap1b1, Ap1g1, Ap1g2, Ap1m1, Ap1m2, Ap1s1, Ap1s2, Ap1s3, Ap2b1, Ap3b1, Ap3b2, Ap3d1, Ap3m1, Ap3m2,
Ap3s1, Ap3s2, Ap4b1, Ap4e1, Ap4m1, Ap4s1, Aph1a, Apoo, Aqp11, Aqp2, Aqp8, Arap1, Arf1, Arfgef1, Arfgef2, Arfip1, Arfip2, Arfrp1, Arhgap32, Arl1, Arl5a, Arl5b, Arl5c, Arl6ip1, Arl6ip5,
Arln, Armc10, Art1, Arv1, Arxes1, Arxes2, Asap1, Asap2, Asph, Atf6, Atf6b, Atg14, Atg2a, Atg2b, Atg9a, Atg9b, Atl1, Atl2, Atl3, Atp10a, Atp10b, Atp11a, Atp11c, Atp13a1, Atp13a4,
Atp2a1, Atp2a2, Atp2a3, Atp2c1, Atp2c2, Atp6ap1, Atp6ap1l, Atp6ap2, Atp7a, Atp7b, Atp8a1, Atp8a2, Atp8b1, Atp8b2, Atp8b3, Atp8b4, Atp8b5, Atp9a, Atp9b, Atxn2, Atxn3, AU040320, Aup1, Awat1, Awat2,
Azin2, B2m, B3galnt2, B3galt6, B3gat1, B3glct, B4galnt3, B4galnt4, B4galt1, B4galt2, B4galt3, B4galt5, B4galt6, B4galt7, Bace1, Bace2, Baiap3, Bax, BC016579, Bcap29, Bcap31, Bcl2, Becn1, Bet1, Bet1l,
Bfar, Bicd1, Birc6, Bltp1, Bltp2, Bnip1, Bnip3, Bok, Bpnt2, Bscl2, Bsg, Bsn, C2cd2l, Cabp7, Cacfd1, Calhm1, Caln1, Calr, Calr3, Calu, Camk2b, Camk2d, Camk2g, Caml, Cant1,
Canx, Car4, Card19, Casp4, Casq1, Casq2, Cby1, Ccdc186, Ccdc47, Ccdc91, Cd1d1, Cd2ap, Cd4, Cd74, Cdc14b, Cdh1, Cdipt, Cdk5rap3, Cdkal1, Cds1, Cds2, Cept1, Cerk, Cers1, Cers2,
Cers3, Cers4, Cers5, Cers6, Cftr, Ch25h, Chac1, Cherp, Chid1, Chpf, Chpf2, Chpt1, Chrm3, Chst2, Chst4, Chst5, Chsy1, Chsy3, Cideb, Cimap3, Cisd2, Cit, Ckap4, Clasp2, Clba1,
Clcc1, Clcn4, Clgn, Clic4, Clip3, Cln3, Cln8, Clptm1l, Clstn1, Clstn2, Clstn3, Cltb, Clvs1, Clvs2, Cnih1, Cnih2, Cnih4, Cnst, Cog2, Cog3, Coro7, Cpd, Cpt1c, Cptp, Cracr2a,
Creb3, Creb3l1, Creb3l2, Creb3l3, Creb3l4, Crhr1, Csgalnact1, Csgalnact2, Cspg5, Ctdnep1, Cttn, Cyb561d1, Cyb561d2, Cyb5a, Cyb5r1, Cyb5r2, Cyb5r3, Cyb5rl, Cybc1, Cyp17a1, Cyp19a1, Cyp1a1, Cyp1a2, Cyp1b1, Cyp21a1,
Cyp26a1, Cyp26b1, Cyp2a12, Cyp2a22, Cyp2a4, Cyp2a5, Cyp2ab1, Cyp2b10, Cyp2b13, Cyp2b19, Cyp2b23, Cyp2b9, Cyp2c23, Cyp2c29, Cyp2c37, Cyp2c38, Cyp2c39, Cyp2c40, Cyp2c50, Cyp2c54, Cyp2c55, Cyp2c65, Cyp2c66, Cyp2c67, Cyp2c68,
Cyp2c69, Cyp2c70, Cyp2d10, Cyp2d11, Cyp2d12, Cyp2d22, Cyp2d26, Cyp2d34, Cyp2d40, Cyp2d9, Cyp2e1, Cyp2f2, Cyp2g1, Cyp2j11, Cyp2j12, Cyp2j13, Cyp2j5, Cyp2j6, Cyp2j7, Cyp2j8, Cyp2j9, Cyp2r1, Cyp2s1, Cyp2t4, Cyp2u1,
Cyp39a1, Cyp3a11, Cyp3a13, Cyp3a16, Cyp3a25, Cyp3a41a, Cyp3a44, Cyp3a57, Cyp3a59, Cyp46a1, Cyp4a10, Cyp4a12a, Cyp4a12b, Cyp4a14, Cyp4a29, Cyp4a30b, Cyp4a31, Cyp4a32, Cyp4b1, Cyp4f13, Cyp4f14, Cyp4f15, Cyp4f16, Cyp4f17, Cyp4f18,
Cyp4f37, Cyp4f39, Cyp4f40, Cyp4v3, Cyp4x1, Cyp51, Cyp7a1, Cyp7b1, Cyp8b1, Dad1, Dcstamp, Ddn, Ddost, Ddrgk1, Degs1, Degs1l, Degs2, Dennd5a, Derl1, Derl2, Derl3, Dgat1, Dgat2, Dgat2l6, Dhcr24,
Dhcr7, Dhdds, Dhh, Dhrs7, Dhrs7b, Dhrs7c, Dhrs7l, Dhrs9, Dio1, Dio2, Dipk1a, Dipk1b, Dipk1c, Disp3, Dlg1, Dmpk, Dnaaf6, Dnaaf6rt, Dnajb12, Dnajb14, Dnajb2, Dnajc1, Dnajc14, Dnajc16, Dnajc18,
Dnajc25, Dnm2, Dnmbp, Dolk, Dolpp1, Dop1a, Dpagt1, Dpm1, Dpm2, Dpm3, Dpy19l1, Dpy19l3, Dpy19l4, Dpy30, Drd1, Dse, Dst, Dtnbp1, Duoxa1, Duoxa2, Ebp, Ebpl, Eda, Edem1, Eef1a2,
Egfr, Ei24, Eif2ak3, Eif5a, Eif5a2, Eipr1, Elapor1, Elovl1, Elovl2, Elovl3, Elovl4, Elovl5, Elovl6, Elovl7, Emc1, Emc10, Emc2, Emc3, Emc4, Emc6, Emc7, Emc8, Emc9, Emd, Entpd2,
Ephx1, Epm2a, Epm2aip1, Erap1, Erg28, Ergic1, Ergic2, Ergic3, Erlec1, Erlin1, Erlin2, Erln, Ermp1, Ern1, Ern2, Ero1a, Ero1b, Erp44, Esyt1, Esyt2, Esyt3, Eva1a, Ext1, Ext2, Extl1,
Extl2, Extl3, F830016B08Rik, Fa2h, Faah, Fabp1, Fads1, Fads2, Fads2b, Fads3, Faf1, Faf2, Faim2, Fam8a1, Fam91a1, Fate1, Faxdc2, Fcmr, Fdft1, Fer1l6, Ficd, Fitm1, Fitm2, Fkbp1a, Fkbp1b,
Fkbp2, Fkbp8, Flna, Flrt1, Flrt2, Flrt3, Flvcr2, Fmn1, Fmn2, Fmo1, Fmo2, Fmo3, Fmo4, Fmo5, Fmo6, Fmo9, Frey1, Frrs1l, Ftcd, Furin, Fut1, Fut2, Fut4, Fut7, Fut8,
Fut9, Fxyd3, Fzd6, Fzd9, G6pc1, G6pc2, G6pc3, Gabarapl2, Gabbr1, Gal3st2, Gal3st3, Gal3st4, Galnt1, Galnt2, Galnt3, Gba1, Gba2, Gbf1, Gcc2, Gcnt1, Gdpd1, Gdpd3, Gdpd5, Get1, Get3,
Gga1, Gga2, Gga3, Ggcx, Ggta1, Gh, Ghitm, Gimap1, Gimap3, Glg1, Gm12185, Gm4841, Gm4846, Gm4847, Gm5431, Gm6993, Gnai3, Gnas, Gnrh1, Golga1, Golga2, Golga3, Golga5, Golga7, Golim4,
Golph3, Golph3l, Golt1a, Gorab, Gorasp2, Gosr1, Gosr2, Gpaa1, Gpam, Gpat3, Gpat4, Gper1, Gpr108, Gpr37, Gpr89, Gpsm1, Gpx8, Gramd1a, Gramd1b, Gramd1c, Gramd2a, Gramd4, Gria1, Grin1, Grin2b,
Grin3b, Grina, Grip1, Grm6, Grn, Gsap, Gsg1, Gucy2c, Gucy2e, Gulo, H13, H2-D1, H2-Eb1, H2-Eb2, H2-K1, H2-M1, H2-M10.1, H2-M10.2, H2-M10.3, H2-M10.4, H2-M10.5, H2-M10.6, H2-M11, H2-M2, H2-M3,
H2-M5, H2-M9, H2-Q1, H2-Q10, H2-Q2, H2-Q4, H2-Q6, H2-Q7, H2-T22, H2-T23, H2-T24, H2-T3, Hacd1, Hacd2, Hacd3, Hacd4, Hace1, Has1, Has2, Has3, Herpud1, Hhat, Hhatl, Hid1, Hmgcll1,
Hmgcr, Hmox1, Hmox2, Hook2, Hpd, Hpn, Hrc, Hsd11b1, Hsd17b12, Hsd17b2, Hsd17b3, Hsd17b7, Hsd3b1, Hsd3b2, Hsd3b3, Hsd3b4, Hsd3b5, Hsd3b6, Hsd3b7, Hsd3b9, Hsp90b1, Hspa5, Hspd1, Ica1, Icmt,
Ier3ip1, Ifi27, Ifi27l2a, Ifi27l2b, Ift88, Igf2r, Igtp, Ihh, Iigp1, Ikbip, Ildr2, Ilvbl, Inpp5e, Inpp5k, Insig1, Insig2, Irag2, Irgm1, Irgm2, Itpr1, Itpr2, Itpr3, Izumo1, Jagn1, Jkamp,
Jph1, Jph2, Jph3, Jph4, Jsrp1, Kcna2, Kcnk12, Kcnk16, Kcnk2, Kcnma1, Kdelr1, Kdelr2, Kdelr3, Kdsr, Kif13a, Klhl14, Klhl20, Klhl41, Kpnb1, Krtcap2, Ksr1, Ktn1, Lamp2, Lap3, Lbr,
Lclat1, Lctl, Ldaf1, Lgr5, Llgl1, Lman1, Lman1l, Lman2, Lman2l, Lmbr1l, Lmbrd1, Lmf1, Lmf2, Lnpk, Lpcat1, Lpcat2, Lpcat3, Lpcat4, Lpgat1, Lpin1, Lpin2, Lrat, Lrba, Lrit1, Lrit3,
Lrrc59, Lrrc8b, Lrrc8c, Lrrc8d, Lrrc8e, Lrrk2, Lss, Ltc4s, Lypla2, Lyset, Lyz1, Lyz2, M6pr, Maco1, Magt1, Man1b1, Man2a1, Map3k5, Map3k7, Mapk8ip1, Mapkap1, Marchf1, Marchf2, Marchf4, Marchf5,
Marchf6, Marchf8, Marchf9, Mblac2, Mboat1, Mboat2, Mboat4, Mboat7, Mbtps1, Mbtps2, Mctp1, Mest, Mfsd14b, Mfsd2a, Mgat2, Mgat3, Mgat4a, Mgat4b, Mgat4d, Mgst1, Mgst2, Mia2, Mia3, Minar2, Mlana,
Mlec, Mme, Mmgt1, Mmgt2, Mmp23, Mmp24, Mob4, Mogat1, Mogat2, Mogs, Mospd1, Mospd2, Moxd1, Mr1, Mrap, Mrap2, Mrln, Ms4a6b, Ms4a6c, Ms4a6d, Ms4a7, Msmo1, Mtdh, Mtor, Mymx,
Myo18a, Myo1b, Myorg, Myrf, Myrfl, Nagpa, Napepld, Nat8, Nat8f1, Nat8f2, Nat8f3, Nat8f4, Nat8f5, Nat8f7, Nat8l, Nbea, Ncln, Ncstn, Ndrg4, Ndst1, Necab3, Neu4, Nfe2l1, Nlrp3, Nmnat2,
Nomo1, Nos1, Nos1ap, Notch1, Nox4, Nploc4, Npr1, Nr3c2, Nrros, Nsdhl, Nsf, Nsfl1c, Nsg1, Nsg2, Ntsr2, Nucb1, Nucb2, Nup210, Nus1, Oca2, Ocrl, Optn, Or10a4, Or10ak7, Or10j5,
Or11a4, Or13p5, Or2a25, Or2bd2, Or2c1, Or2l13b, Or2w6, Or51m1, Or52ab4, Or52p1, Or5b21, Or5bh3, Or5j1, Or5t5, Or6ae1, Or6k6, Or7a40, Or7c70, Or8a1b, Or8b55, Or8b56, Or8k1, Or9q2, Ormdl1, Ormdl2,
Ormdl3, Os9, Osbp, Osbpl10, Osbpl11, Osbpl3, Osbpl5, Osbpl6, Osbpl7, Osbpl8, Osbpl9, Ost4, Ostc, Otof, Otulinl, P2rx6, P4htm, Pafah2, Pam, Panx1, Panx2, Panx3, Parp12, Parp16, Parp6,
Parp8, Pclo, Pcsk1, Pcsk1n, Pcsk4, Pcsk5, Pcsk7, Pcyt1a, Pdcd6, Pdia3, Pdzd8, Peds1, Pemt, Pex16, Pgam1, Pgap1, Pgap2, Pgap3, Pgrmc1, Phaf1, Pheta1, Pheta2, Phtf1, Pi4k2a, Pi4k2b,
Pi4kb, Pick1, Piezo1, Piga, Pigb, Pigc, Pigf, Pigg, Pigh, Pigk, Pigl, Pigm, Pign, Pigo, Pigp, Pigq, Pigs, Pigt, Pigu, Pigv, Pigw, Pigx, Pigyl, Pigz, Pik3c2a,
Pik3r1, Pip4k2b, Pitpnb, Pitpnm1, Pitpnm2, Pja2, Pkd2, Pkmyt1, Pla2g4c, Plaat3, Pld1, Pld2, Pld3, Pld4, Pld6, Plekha8, Plk3, Pln, Plod1, Plod2, Plod3, Plpp2, Plpp3, Plpp6, Plpp7,
Pmel, Pml, Pnldc1, Pnpla6, Pnpla7, Pnpla8, Pnpt1, Pofut2, Pofut3, Pofut4, Pom121, Pomgnt2, Pomk, Pomt1, Pomt2, Por, Porcn, Postn, Ppp1r15a, Preb, Prepl, Prkd1, Prkn, Prss56, Psen1,
Psen2, Psenen, Pskh1, Ptchd3, Ptdss1, Ptdss2, Ptges, Ptgfrn, Ptgis, Ptgs1, Ptgs2, Ptpn1, Ptpn5, Pyurf, Rab10, Rab11a, Rab11fip3, Rab13, Rab14, Rab18, Rab1a, Rab21, Rab27b, Rab29, Rab2a,
Rab2b, Rab30, Rab31, Rab32, Rab34, Rab38, Rab3gap1, Rab43, Rab44, Rab5if, Rab6a, Rab7b, Rab9, Rac1, Rasgrf2, Rasgrp1, Rasip1, Rbfox1, Rce1, Rdh1, Rdh10, Rdh11, Rdh12, Rdh16, Rdh16f2,
Rdh19, Rdh5, Rdh9, Reep1, Reep2, Reep3, Reep4, Reep5, Reep6, Relch, Retreg1, Retreg2, Retreg3, Retsat, Rft1, Rgs20, Rhbdd1, Rhbdf1, Rhbdf2, Rheb, Rho, Ric3, Rictor, Rint1, Rnf103,
Rnf121, Rnf125, Rnf13, Rnf133, Rnf139, Rnf144a, Rnf145, Rnf170, Rnf180, Rnf183, Rnf185, Rnf186, Rnf19b, Rnf26, Rnf26rt, Rnf41, Rnf43, Rnf5, Rnft1, Rp9, Rpe65, Rpl27, Rpn1, Rpn2, Rps26,
Rps28, Rps29, Rrbp1, Rsad2, Rtcb, Rtn1, Rtn2, Rtn3, Rtn4, Rtp1, Rtp2, Ryr1, Ryr2, Ryr3, Sacm1l, Samd8, Sar1a, Sar1b, Saraf, Saysd1, Sc5d, Scamp1, Scamp2, Scamp3, Scamp4,
Scamp5, Scap, Scara3, Scd1, Scd2, Scd3, Scd4, Scfd1, Scoc, Sdcbp, Sdr16c5, Sec1, Sec11a, Sec11c, Sec13, Sec16a, Sec16b, Sec22a, Sec22b, Sec22c, Sec23a, Sec23b, Sec24a, Sec24b, Sec24c,
Sec24d, Sec31a, Sec31b, Sec61a1, Sec61a2, Sec61b, Sec61g, Sec62, Sec63, Sel1l, Sel1l2, Selenoi, Selenok, Selenon, Selenos, Selenot, Serac1, Serinc1, Serp1, Serp2, Sez6l, Sez6l2, Sgk1, Sgms1, Sgms2,
Sgpl1, Sgpp1, Sgpp2, Shh, Shisa2, Shisa3, Shisa5, Sigmar1, Sik2, Sis, Slc10a7, Slc11a2, Slc16a11, Slc17a3, Slc18a1, Slc24a5, Slc26a9, Slc27a1, Slc27a2, Slc27a3, Slc27a4, Slc27a5, Slc27a6, Slc28a3, Slc2a4,
Slc30a1, Slc30a5, Slc30a6, Slc30a7, Slc33a1, Slc35a2, Slc35b1, Slc35b2, Slc35b3, Slc35b4, Slc35d1, Slc35d3, Slc35g1, Slc36a2, Slc37a1, Slc37a2, Slc37a3, Slc37a4, Slc39a1, Slc39a13, Slc39a7, Slc39a9, Slc43a1, Slc51a, Slc66a2,
Slc8a3, Slc9a6, Slc9a7, Slc9a8, Slmap, Sln, Smim14, Smim30, Smpd3, Smpd4, Smpd5, Snap25, Snx32, Snx9, Soat1, Soat2, Sorl1, Sort1, Spast, Spcs1, Spcs2, Spcs3, Spink5, Sppl2a, Sppl2b,
Sppl2c, Sppl3, Sptlc1, Sptlc2, Sptlc3, Sptssa, Sptssb, Sqle, Srd5a1, Srd5a2, Srd5a3, Srebf1, Srebf2, Sri, Srl, Srpra, Srprb, Ssr1, Ssr2, Ssr3, Ssr4, St3gal1, St3gal2, St3gal3, St3gal4,
St6gal1, St6gal2, Stard3, Stard3nl, Stbd1, Steep1, Stim1, Stim2, Stimate, Sting1, Strit1, Sts, Stt3a, Stt3b, Stx11, Stx16, Stx17, Stx18, Stx4a, Stx6, Stx8, Suco, Sulf1, Sulf2, Surf4,
Svip, Syne2, Sys1, Syt11, Syt17, Syvn1, Taar1, Tab1, Tap1, Tap2, Tapbp, Tapbpl, Tapt1, Tas2r118, Tbc1d20, Tbc1d23, Tbxas1, Tecr, Tepsin, Tespa1, Tex2, Tex261, Tex264, Tgfb2, Tgfbi,
Tgoln1, Tgtp1, Tgtp2, Tjap1, Tkt, Tlcd3b, Tlr3, Tlr7, Tlr9, Tm4sf20, Tm6sf2, Tm7sf2, Tmbim1, Tmbim4, Tmbim6, Tmc6, Tmc8, Tmcc1, Tmcc2, Tmcc3, Tmco1, Tmco4, Tmco5, Tmed1, Tmed10,
Tmed11, Tmed2, Tmed3, Tmed4, Tmed5, Tmed6, Tmed7, Tmed9, Tmem106c, Tmem109, Tmem115, Tmem116, Tmem119, Tmem129, Tmem132a, Tmem147, Tmem14a, Tmem151a, Tmem151b, Tmem165, Tmem170, Tmem174, Tmem178, Tmem199, Tmem201,
Tmem203, Tmem208, Tmem213, Tmem214, Tmem230, Tmem238l, Tmem258, Tmem259, Tmem260, Tmem30b, Tmem33, Tmem35a, Tmem38a, Tmem38b, Tmem39a, Tmem39b, Tmem41b, Tmem43, Tmem45b, Tmem50b, Tmem59, Tmem63b, Tmem63c, Tmem67, Tmem68,
Tmem79, Tmem86a, Tmem86b, Tmem87a, Tmem87b, Tmem94, Tmem97, Tmem98, Tmprss3, Tmt1b, Tmtc2, Tmx1, Tmx2, Tmx3, Tmx4, Tom1l1, Tor1a, Tor1aip2, Tpst1, Tpst2, Tpte, Traf2, Traf3ip3, Tram1, Tram1l1,
Tram2, Trappc4, Trappc6a, Trappc6b, Trappc9, Trdn, Trex1, Trim13, Trim59, Triqk, Trpc2, Trpm1, Trpm8, Tspo2, Ttpal, Ttyh1, Tunar, Tusc3, Txndc11, Tyro3, Uba1, Uba5, Ubac2, Ube2j1, Ube2j2,
Ubiad1, Ubqln4, Ubxn1, Ubxn4, Ubxn7, Ubxn8, Uchl1, Ufd1, Ufl1, Ugt1a1, Ugt1a2, Ugt1a5, Ugt1a6a, Ugt1a6b, Ugt1a7c, Ugt1a8, Ugt1a9, Ugt2b1, Ugt2b35, Ugt2b36, Ugt2b37, Ugt2b38, Ugt2b5, Ugt3a1, Ugt3a2,
Unc93b1, Upk3a, Use1, Uso1, Usp17la, Usp17lb, Usp17lc, Usp17ld, Usp17le, Usp19, Uxs1, Vamp2, Vamp4, Vamp5, Vapa, Vapb, Vcp, Vcpip1, Vkorc1, Vkorc1l1, Vma21, Vmp1, Vps13a, Vps13b, Vps13c,
Vps51, Vps53, Vps54, Vrk1, Vrk2, Vti1a, Vti1b, Wdr11, Wdr83os, Wfs1, Wipi1, Wls, Xbp1, Xk, Xxylt1, Xylt1, Yif1a, Yif1b, Yipf1, Yipf2, Yipf4, Yipf5, Yipf6, Yipf7, Zc3h12a,
Zdhhc1, Zdhhc11, Zdhhc12, Zdhhc14, Zdhhc16, Zdhhc2, Zdhhc20, Zdhhc22, Zdhhc4, Zdhhc6, Zdhhc9, Zfand2b, Zfyve1, Zfyve27, Zmpste24, Znrf4, Zw10

Gene set: GOCC_ORGANELLE_SUBCOMPARTMENT
organelle subcompartment
Exact source: GO:0031984
